Compound: ZK 164015
Species: Homo sapiens
Database: DSigDB
Evidence: ChEMBL activity

Targets (4):
- MAPT (microtubule associated protein tau): Potency 7943.3 nM
- CYP3A4 (cytochrome P450 family 3 subfamily A member 4): Potency 631.0 nM
- HSD17B10 (hydroxysteroid 17-beta dehydrogenase 10): Potency 31622.8 nM
- MAPK1 (mitogen-activated protein kinase 1): Potency 14125.4 nM
